# COR-L88

Organism: Homo sapiens
Source: Harmonizome dataset GDSC Cell Line Gene Expression Profiles
Set type: cell line
Association: gene-cell line associations by differential expression of gene across cell lines
Measurement: gene expression by microarray

disease: carcinoma, lung small cell (Cell Line Ontology, CLO_0002594)

High expression (571):
RGR, E4F1, BSDC1, PEX14, WRAP73, S100PBP, NELL1, PHF8, SF3A3, LOC81691, EXOSC10, TARDBP, LSM14B, CCDC40, PARK7, RHOT2, POLR2I, HAUS5, DYRK1B, SCN2A, CAP1, CASZ1, RAD52, DDX11, MED27,
NUDC, INPPL1, INPP5B, MARCHF6, PPP6C, ARHGAP33, WDTC1, PHF2, TBCB, BRD3, ASCL1, MTF1, CTNNBIP1, ATP4A, CCNE2, SRRM1, SPEN, ZNF571, ZNF672, ZBTB17, ZMYM3, NPHP4, ELF2, CLDN18, CENPS,
ING4, AMH, CCHCR1, MYH7B, CACNA1A, CDCA8, SH2B1, PRSS16, GARRE1, UPF3A, CAMK1D, RDH14, PAF1, FOXA2, PAK4, ZNF646, NSD3, HDAC6, NTF3, ZFHX3, EIF4EBP1, UBE4B, HSPA1B, EFHD2, HMGN2,
SOX4, H3-3A, MTMR7, PER3, POMT1, SRSF5, TRAF2, HHCM, AGO3, NELFB, LGALS14, RLF, MT1F, TEKT2, SETD4, FRS3, ZNF500, NIPBL, PKD2L1, HSPA1A, TXLNA, FZD9, ZNF34, HOXB5, CLSTN1,
DNAJC11, NDUFS5, GADD45G, KLC1, CLEC1B, RALGPS1, LINC00339, DDI2, ZBTB48, MUTYH, TPI1, SET, ICE1, PROP1, ADAMTSL2, CASP9, SLC38A12, CXXC1, IL17A, MTOR, NOL4, NSD2, ARHGEF7, SOX2, NAALADL1,
DOLPP1, GHRH, RBM23, COX7A2, INHBC, BRF2, NOVA1, GRIN2C, GDI1, SARS2, PPP1R26, GAPDHS, NUP214, CHD4, PRPF4, RIT2, HAPLN2, CEP104, CELF1, TENT4A, MAP3K4, AGO1, NR0B2, CXXC4, TAS2R13,
KAT8, CBFA2T2, SV2B, IFT122, MYCL, ITIH3, DROSHA, TNFRSF25, CKS2, ZNF696, MDC1, DPF1, SPPL2B, TFF3, CACNA1F, MT1G, ZER1, HABP2, MT1H, TUBG1, CEL, OPRM1, GPR45, IGFBP5, DDHD2,
RGS7, PACS2, HOXA7, ENO1, SEC14L5, H2AC8, MASP2, SLC5A2, MRTFB, ZNF345, ZNF544, LRRC47, URB2, BANF1, TRIT1, UBIAD1, GPR19, S100G, CROCC, MAK, CELP, MADD, YRDC, SLC22A2, HMGB1,
H2BC11, DERA, DNAJC16, ACYP1, PKD1, UBB, SH3BP2, PPIE, SLCO1A2, CALY, HBA2, SCRIB, HCFC1, GPR6, HMGN3, SEC61A2, SCN3A, MFN2, CNTNAP2, LHX2, AGBL2, FAN1, PRR4, PTGER1, TMEM176A,
ETV3, SNRPB, DNAAF1, PRKAA1, YARS1, COX6B1, HSF4, PANK2, HSP90AA1, SIPA1L3, USP11, GNB1, ATP6V1D, CELSR3, HNRNPL, CLC, STMN1, GP2, STX17, TNK2, CXCR6, H2AC11, RNF186, NMBR, GRP,
KHDRBS1, FOXJ3, DNALI1, LRRC37A, HGFAC, KIF1B, PHKG2, NKX2-1, NCALD, OPN1SW, VENTXP1, DFFB, CFAP74, ZFP69B, INSL6, TUBA1B, USP48, DNAH7, MORF4L2, CABP2, DBT, RECQL4, DNAI1, WBP11, MYCBP,
OXCT2, SP4, FBXO11, ZBTB35, SNIP1, TRIM17, KCNC1, KATNIP, CAMTA1, NCAM1, ZNF322P1, VPS37C, SLC12A5, B3GAT3, RECQL, EMX1, CDK19, PLEKHJ1, COQ4, GDF3, RCE1, SUMO2, RALGDS, ZNF668, MARCKSL1,
TUBB4B, ART4, GPATCH4, CLCN6, ATG4B, TPH1, USP20, SMR3A, CREBL2, PAIP1, MLF2, PRUNE2, ALMS1, GRID2, PPP1R2C, WEE1, SPA17, ITGA2B, GNL1, GNA11, TUT1, STK25, RAP2A, CALML3, FAM120C,
NFATC2IP, ZNF764, PDCL, TLX1, CDK10, SAFB2, HSPA1L, BRD9, CACNG3, ADD1, ENO2, YTHDC1, H2BC17, TRAF6, RLN1, COL2A1, SPTBN5, TUBA1C, LIG1, CLDN5, TEX13B, TMEM134, TPD52, FANCE, SFRP5,
DDX4, SUB1, CORT, GFOD3P, SYP, IRAK1BP1, PCNX2, C1QTNF3, CEACAM8, SUPT5H, SRM, ZMPSTE24, PPME1, DTNA, FLJ22184, NPC1L1, ETV2, FLJ13224, MT3, ACSBG2, DBH, NARF, OVOL2, SPTB, RACGAP1,
RMI1, FAM234B, SSTR3, PSMB1, EPHB1, HBA1, CDK11B, OTOF, QSER1, AAMP, NUP188, SMPD3, RNPS1, RABGAP1, OTULINL, PBOV1, ZNF407, BAZ2B, PIAS3, HSPH1, LY6G5C, CHRD, CCP110, PTOV1, AKR7A2,
NECAB3, BRD2, RIMS2, ELAVL3, CDKN2D, CIDEB, COQ6, DHX15, KLC2, HMGCL, OR7E19P, PSMB2, FARP2, LSG1, MCF2L, KDM8, SCNN1A, ZFTRAF1, DGKB, PRDM8, DCAF11, APOA4, POMT2, RHCE, FANCA,
SETBP1, NUMA1, CDSN, GCM1, FIG4, SH3GL2, ZNF324, MT1E, DLL3, TRPV5, WWOX, RXRB, NDE1, MAP3K3, KCNJ9, TLR8, LRRC14, IFT140, DPM2, SLC7A9, ARHGEF15, NPTX1, ZNF337, ZNF484, SAC3D1,
MACF1, GNG4, NAA40, KCNH7, PHKG1, AMACR, ZNF451, ASB6, LOC441204, C2CD5, CDK5RAP2, CHMP1A, TACR1, LEFTY1, SRSF4, LOC57399, TIMM17B, AP1G2, MBD3, AHDC1, ADCYAP1, H2AX, APTX, CCL25, SIRT2,
PGAM2, SETD6, DDX47, CKB, NT5M, SMYD3, TTTY1, SCGN, NT5C, CFAP44, POU4F3, TP73, H1-10, RUFY3, MS4A5, WDR62, PRRC2B, TNR, GPR157, ATF7IP, AFDN, MAST1, FLJ21369, SKP2, CSNK1G2,
CTRC, SLC38A3, PGS1, KLF11, TUBA1A, RPS6KA5, PAK5, ASRGL1, RUNX1T1, CPLX2, TSC2, PMFBP1, VPS52, IGFLR1, KLK12, HCG9, KCNB2, BCKDHA, ESRRB, MYO15A, DFFA, DCAF1, NOL3, TROAP, RIPPLY3,
PHF1, SYN2, GTF3C5, NRTN, SETD1A, NUBP2, TRIM66, ADD2, LTB4R, OTUD3, PACRG, UBR4, PSMC3IP, ZNF410, L2HGDH, NSUN5P2, HTT, TBPL1, H1-6, SPO11, CEP131, YBX2, HAO2, TAGLN3, ZDHHC13,
CEP162, ESPL1, COXFA4L2, RASL11B, WNK1, CA6, NONO, SZT2, CACNA1B, HOOK2, E2F1, RPRM, PARP11, SEC14L3, NADK, NEB, ADGRB3, PCNT, UBXN7, H2AC16, WNT11

Low expression (217):
RPL22, NDUFAF1, RACK1, USP32, RWDD3, CDK7, CAPZA2, RPL19, KRT10, PDSS1, GALK2, VDAC1, TAF1B, PPA1, ERCC8, ALDH18A1, ABHD6, CAPN7, MAPKAPK3, EEF1B2, CRTAP, MRPL22, CUL2, PRDX6, MRPL19,
EPB41L2, S100A10, NIT2, SHLD2, MRPL23, GLB1, ICMT, MOCS2, BTF3, NCOA4, TMEM43, LAP3, KIF5B, ETFA, USP8, PFDN1, HADHB, RPL4, ADCY7, BCL2L13, NSMAF, RAP1A, UBA5, GART, RMDN3,
INPP5A, DHX29, CCT2, TSFM, OXA1L, UBE2L3, RINT1, TSLIG3A, MPZL1, SEC24A, POLR2J2, PDK2, GFPT2, WDR41, PDIA3, RPL3, AATF, NME6, ASAP1, MTPAP, SKIC8, TAF9, FXYD5, ZNF33B, HDDC2,
GTF2E2, IGBP1, GTF2F2, EIF3A, FEZ2, CRK, IK, TOMM22, EIF3D, CHEK2, ARL6IP5, RIOX2, YME1L1, PPP2CA, DAP3, SLC17A5, NACA, SHANK2, MRPS27, AVEN, DLD, TRAF3, POLR3C, SS18L2, ACOT7,
CDKL3, LIMD1, DNAJC13, ETV5, GLTP, DIMT1, PSMD11, EIF2S2, NEK7, RNF32, ATP5PB, SLC25A3, TRIM52, ARHGAP12, CDC23, MCFD2, RIPK1, UTP6, TGFB3, MAP4K4, SELENOF, PRNP, LIPA, HOXC10, ANKRA2,
PIGZ, CLIP1, HARS1, EIF3J, MAN2A2, HSPA4, UBE3A, FKBP11, PSMA2, ZFP36L2, RGS19, RIPK2, IBTK, NOP16, LIMS1, NABP1, TMED7, DDX21, TALDO1, VDAC2, RARS1, HINT1, MAPK1, MRPL40, WAC,
TMEM135, LHFPL2, ZNF106, NUP88, UBE2D2, RPS8, MBNL1, COMMD10, MICA, METAP2, MICALL1, CDC42EP1, COX10, PFDN5, RAP2C, MTREX, GPSM3, GDAP1, COPS2, PEX11A, CLPX, ITGB1, CD99, MRPL35, THOC7,
ACSL4, SAR1B, UBE2H, PPIB, DCAF6, IFNGR2, UFD1, NFU1, GLRX, LY6E, MPST, MYH9, PCTP, IDE, UROS, GSTO1, DLX4, DNAJC2, UPP1, MTIF2, CYRIB, CLINT1, RIOK2, ZNF12, FAF2,
GSTK1, ITSN2, CUL1, DCAKD, CYP3A5, PSMB3, PPCS, FSTL1, ST3GAL4, SH3BGRL, NOD1, IMP3, MCCC2, SEMA6A, CHRNB2, YTHDC2, CD151
